HPO Gene-Disease Associations
Organism: Homo sapiens
Source: Harmonizome
Phenotype-causing gene mutations of human phenotypes from disease knowledgebases

absence of subcutaneous fat: CAV1, LMNA
  Lack of subcutaneous adipose tissue. (Human Phenotype Ontology, HP_0007485)
impairment of fructose metabolism: ALDOB
  An impairment of a fructose metabolic process. (Human Phenotype Ontology, HP_0011033)
congenital adrenal hyperplasia: CYP11B1, POR
  A steroid inherited metabolic disorder that is characterized by adrenal insufficiency and variable degrees of hyper or hypo androgeny manifestations resulting from steroidogenic enzyme deficiency. (Human Disease Ontology, DOID_0050811)
retinal telangiectasia: CTC1
large placenta: LMNA, MKS1, SKIC3, ZMPSTE24
  Increased size of the placenta. (Human Phenotype Ontology, HP_0006267)
absent ulna: ESCO2, LMBR1, TBX3, WNT7A
  Missing ulna bone associated with congenital failure of development. (Human Phenotype Ontology, HP_0003982)
abnormality of the nasal cavity: SHH
  Abnormality of the nasal cavity (the cavity includes and starts at the nares and reaches all the way through to the and includes the choanae, the posterior nasal apertures). (Human Phenotype Ontology, HP_0010640)
childhood-onset short-trunk short stature: TRPV4
  A type of disproportionate short stature characterized by a short trunk but a average-sized limbs with onset in childhood. (Human Phenotype Ontology, HP_0008922)
sclerosis of foot bone: EBP, LRP5
  An elevation in bone density in one or more foot bones. Sclerosis is normally detected on a radiograph as an area of increased opacity. (Human Phenotype Ontology, HP_0100925)
2-3 finger syndactyly: FGF10, FGFR2, FGFR3, GPC3, PITX1, SOST
  Syndactyly with fusion of fingers two and three. (Human Phenotype Ontology, HP_0001233)
intraaxonal accumulation of curvilinear autofluorescent lipopigment storage material: NDRG1
  Curvilinear intracellular accumulation of autofluorescent lipopigment storage material within axons. (Human Phenotype Ontology, HP_0006916)
mandibular condyle aplasia: GNAI3, PLCB4
abnormal migration of corneal endothelium: VSX1
  Abnormal migration of corneal endothelium. (Human Phenotype Ontology, HP_0011489)
juvenile colonic polyposis: BMPR1A
  The presence of more than 5 juvenile polyps of the colon. The term juvenile polyps refer to a special histopathology and not the age of onset as the polyp might be diagnosed at all ages. The juvenile polyp has a spherical appearance and is microscopically characterized by overgrowth of an oedematous lamina propria with inflammatory cells and cystic glands. (Human Phenotype Ontology, HP_0012198)
hyposegmentation of neutrophil nuclei: CEBPE
exudative retinal detachment: IGFBP7
  A type of retinal detachment associated with leakage of fluid (exudate) from under the retina. (Human Phenotype Ontology, HP_0012231)
hypotrichosis of the scalp: CDSN, KRT74, NTRK1
  Reduced or lacking hair growth of the scalp. (Human Phenotype Ontology, HP_0004782)
calcification of ribs: LBR
abnormality of hand joint mobility: COL6A1, COL6A2, COL6A3, FGD1, NLRP1
laryngeal calcification: LBR, PTH1R
  Calcification (abnormal deposits of calcium) in the laryngeal tissues. (Human Phenotype Ontology, HP_0008754)
auras: EPM2A, LGI1, NHLRC1
  Subjective ictal phenomena that, in a given patient, may precede observable seizures; if alone, constitute a if alone, constitute a simple partial seizure. (Human Phenotype Ontology, HP_0011157)
bracket epiphyses of the 2nd finger: BMP2, BMPR1B, GDF5
  Bracket epiphysis refers to an abnormality in which the epiphysis surrounds a phalangeal bone, having a bracket-like form and reaching from the proximal side of a phalanx to the distal side. (Human Phenotype Ontology, HP_0009489)
cold-induced muscle cramps: BSCL2, GARS1, MPZ, PMP22
  Sudden and involuntary contractions of one or more muscles brought on by exposure to cold temperatures. (Human Phenotype Ontology, HP_0003449)
long neck: ATP7A, EYA1, FLNA
  Increased inferior-superior length of the neck. (Human Phenotype Ontology, HP_0000472)
facial myokymia: ADCY5, PPP2R2B, PRKCG, SPTBN2
  Facial myokymia is a fine fibrillary activity of one or more muscles innervated by the facial nerve (the seventh cranial nerve). (Human Phenotype Ontology, HP_0000317)
microdontia of primary teeth: MSX1, TMCO1
  Decreased size of the primary teeth. (Human Phenotype Ontology, HP_0006347)
decreased renal tubular phosphate excretion: FGF23, GALNT3, KL
loss of consciousness: COG6
aplasia/hypoplasia of the middle phalanges of the toes: BMP2, BMPR1B, GDF5, IHH, NOG, RAB23
recurrent bronchopulmonary infections: CFTR, LAMTOR2
  An increased susceptibility to bronchopulmonary infections as manifested by a history of recurrent bronchopulmonary infections. (Human Phenotype Ontology, HP_0006538)
